Organism: Homo sapiens
Source: miEAA, NPInter mature

microRNAs (1):
hsa-miR-129-5p

microRNA set: RP11-108M9.4
